Organism: Mus musculus
Source: Enrichr library Allen Brain Atlas
Set type: genes expressed above or below the brain average in a brain structure
Resource: http://www.brain-map.org/

Up-regulated or higher (301):
Abca9, Abcb11, Abcb7, Abcc12, Abcg2, Accs, Adat2, Adcy6, Adh7, Adrb2, Ahsg, Aldh1l2, Alox5ap, Amhr2, Ankrd49, Ano1, Arf6, Arg1, Arhgap22, Arhgap45, Arpc1b, Arsk, Art4, Aspn, Atg4a,
B3galt4, Baiap2l1, Bcs1l, Bfar, Bpi, Bpifa2, Bpifb6, Btc, Btf3l4, Btn1a1, Btn2a2, C10ORF10, C11ORF52, C19ORF47, C1qtnf3, C2, C3ar1, C6ORF211, Cabyr, CALML5, Card11, Caskin2, Cbx5, Ccdc93, Cckar,
Ccl19, Ccnb1, Ccnb3, Ccs, Cd200r1, Cd320, Cd74, Cd79b, Cd8b1, Cdc14a, Cdcp1, Cdk20, Cdt1, Cftr, Chsy1, Cln3, Cmtm7, Cmtm8, Colec10, Commd2, Commd8, Cp, Cpvl, Crabp2, Crip1,
Crtap, Cspg4, Cst5, Scp2, Cwc15, CXORF21, Cyb5d2, Cyp8b1, D2hgdh, Dcaf10, Dcaf17, Dcbld1, Dclre1c, Dcxr, Dera, Det1, Dhrs7c, Crp, Dnajc16, Dnajc24, Dnase1l3, Dppa4, Dusp19, Eaf2, Efemp1,
Elf2, Eml6, Eng, Enox2, Exoc6, Fam89b, Fbln1, Fbxl4, Fbxo8, Fcgr2b, Fcrl5, Fezf1, Ffar2, Fzd6, Gabrp, Gast, Gba1, Gcgr, Gfi1, Gfra3, Gnat2, Gpc6, Grn, Gsta3, Gsx2,
Gtf2a2, Gtsf1, Guf1, Haus4, Haus8, Hcrt, Hdc, Hnf1a, Hormad1, Hpdl, Hsd17b2, Hsd3b2, Iapp, Icam4, Icos, Ifrd2, Igf2, Il10ra, Il13ra2, Il1rl1, Il2rg, Insl5, Ints9, Itgb6, Itih5,
Itpripl1, Jag1, Jarid2, Jpt2, Kcnj16, Kctd19, KIAA0355, Kif18a, Krt14, Lair1, Lamb2, Lap3, Lat, Lgals2, Lmbr1l, Lmo1, Lox, Lrig3, Lrrc42, Lrrc69, Luc7l, Lypd3, Macrod1, Magt1, Marchf1,
Marcksl1, Mcm4, Mrm2, Pip, Msr1, Mthfd2, Muc13, Mylk, Nadsyn1, Nat1, Nek2, Nek5, Nme3, Nphp1, Nphs2, Nudt1, Nup42, Oas1b, Or10v1, Or1q1, Otx1, P2rx1, P2rx3, Pafah2, Pan3,
Pax3, Pcdhb5, Pdgfrb, Pdia2, Peli2, Ggt1, Phospho2, Pik3c2a, Pitx2, Pla2g4a, Pmch, Pnmt, Pnpla2, Pold1, Pold2, Pole2, Polr2c, Pou2af1, Prmt6, Pygl, Qpct, Ralgps2, Rassf9, Rbbp6, Rbl1,
Rbm17, Rbmx2, Rcbtb2, Reep6, Rhebl1, Rhod, Rnase10, Rnase4, Rnf151, Rpa3, Rpap2, Rwdd2b, Sack1b, Sardh, Sass6, Scara5, Sema4d, Wbp4, Sft2d2, Sh3tc2, Shd, Shisa4, Shq1, Slamf9, Slc10a2,
Slc15a1, Slc16a10, Slc17a4, Slc24a1, Slc25a32, Slc25a43, Slc38a7, Slc39a2, Slc6a18, Slc6a20b, Snapc5, Sncaip, Snx20, Sox17, Sp1, Spag11b, Spon2, Sstr1, Stab1, Stk11ip, Syk, Tap1, Tap2, Tasp1, Tbx2,
Tent5a, Tes, Tfb1m, Tgfb1i1, Tgfbr1, Thbd, Tmed1, Tmem100, Tmem125, Tmem168, Tmem219, Tmem53, Tmub1, Tnfrsf17, Tnfrsf18, Trim68, Tshr, Ttk, Ttll3, Txnip, Unc119, Ung, Vwa1, Wdr46, Xirp2,
Zc3h8

Down-regulated or lower (300):
Abtb1, Acbd5, Acp1, Adgrg4, Adnp, Adrm1, Aktip, Ambp, Ankrd34a, Ankrd34c, Arhgef6, Aspm, Atg12, Atg2a, Atg5, Atl3, Atp5f1a, ATP5J2-PTCD1, Atpsckmt, Avl9, B3galt1, B3gat3, Bin3, Bltp3b, BOD1L1,
Brsk2, Bsdc1, C12ORF43, C14ORF80, C2ORF72, Cby1, Ccdc124, Ccdc138, Ccdc27, Ccdc92, Ccndbp1, Ccng2, Ccnj, Cct3, Cct5, Cd207, Cd34, Cdc16, Cel, Chat, Chlsn, Chm, Chst10, Cklf, Clasp1,
Clcn1, Clpp, Cntn4, Cog3, Cog7, Col27a1, Col4a6, Col5a3, Cops3, Cox6a1, Crisp1, Cspp1, Cttn, Cyb5r2, D5Ertd579e, Dars1, Dcaf11, Dcaf8, Dcps, Dctn3, Ddx6, Dgkq, Dhx35, Dido1, Dip2c,
Dlg5, Dnttip2, Drc7, Dscam, Dstyk, Dus4l, Dync1li2, Egr4, Eif2s2, Eml1, Etfb, Exoc4, Fam53c, Fam91a1, Fbxl17, Fcamr, Fermt2, fh, Fibcd1, Fmo4, Fsip2, Galnt14, Gatad1, Gcc1, Gigyf1,
Glrb, Gon4l, Grb14, Greb1l, Grik4, Grsf1, Gspt1, Gtf2h5, Gucy1a2, H1f0, Hacd1, Hacd4, Hdx, Hmx3, Hpgds, Hsd17b7, Hspa9, Hspd1, Htatsf1, Ift88, Igf2r, Ints11, Ivd, Katnal2, Katnb1,
Kcp, Khsrp, KIAA1377, KIAA1549L, Kif5c, Klhl14, Krt12, Krt6b, Krt82, Laptm4b, Dld, Lemd3, Leprotl1, Lin52, Lonp1, Lrrc59, Lrrfip1, Ltc4s, Ly6g5c, Maea, Bap1, Map2k2, Mark1, Mark4, Marveld3,
Mfsd12, Mgat3, Mgat5, Mgat5b, Mix23, Mob3a, Mrpl10, Mrpl40, Mthfd1, Mthfs, Mtmr7, Mylpf, Myo9b, Naa50, Nalf1, Nat8l, Ncbp2, Nckipsd, Ndrg4, Nmnat2, Nmral1, Nt5m, Ntaq1, Nudt6, Ogfod2,
Opcml, Or51i2, Ostn, Otog, P2rx4, Pabpc5, Pank4, Pask, Pcgf3, Pdap1, Pde8a, Pdhx, Pds5a, Pdzd7, Pgk1, Pgrmc2, Pigh, Pik3c3, Pik3cb, Pink1, Pkd1l2, Plbd2, Plpbp, Ppdpf, Prkdc,
Prpsap1, Psma5, Psmb6, Psmc1, Psmc2, Psmd12, Ptgfrn, Pygo1, Rabep1, Rack1, Rad18, Rad52, Ralgapb, Rbbp4, Rcl1, Rfxank, Rhobtb2, Rhot1, Rnf4, Rplp0, Rpp25, Rps2, Rrp15, Rufy1, Safb,
Scn8a, Sdhb, Septin3, Serac1, Setx, She, Sik2, Sin3a, Slc1a7, Slc26a5, Slc2a6, Slc35b4, Slc35e3, Slc71a2, Slco2a1, SLCO6A1, Smad1, Smc6, Smtnl2, Snn, Snph, Snrpd3, Snx19, Snx33, Acat2,
Sox5, Spen, Spsb3, Srm, Srpk2, Srxn1, Stx7, Sucla2, Syce1, Synj2bp, Taf11, Tapt1, Tarm1, Tas2r146-ps1, Tbc1d7, Tex22, Tlk2, Tm4sf20, Tmem127, Tmem25, Tollip, Trappc3, Trim66, Trip11, Trmt112,
Tspan5, Ttc19, Tubgcp3, Tysnd1, Ube4b, Unc80, Urm1, Vma12, Vps25, Vps36, Wdr12, Wdr26, Wdr33, Yif1a, Zcchc17, Zdhhc21, Zfp2, Zfp277, Zfp652, Zfp667, Zkscan1, ZNF23, Zranb1, Zswim7, Zup1

Gene list: lateral tuberal nucleus
